# mmu-miR-3960

Organism: Mus musculus
Source: Enrichr library TargetScan microRNA 2017
Set type: predicted targets of a microRNA
Resource: http://www.targetscan.org/

Genes (215):
Trim24, Arl4d, Clmn, Pcdha10, Egr3, Smcr8, Trip10, Fbxl16, Prkag2, Egr4, Ptprs, Arb2a, Kdm6b, Jade2, HIST2H4A, Lzts3, Wwox, Ndor1, Trim67, Dmrt1, Helz, Mtcl1, Daam2, Bicd2, Tlx3,
Prr35, Ccdc71l, Pcdha12, Mtus2, Zmynd8, Brsk2, Tia1, Tmt1b, Zfp516, Nckap1, Ccdc106, Otp, Tssk6, Rpl13a, Anks1, Prdm6, Pcdha1, Slc12a5, Tmem151b, Zbtb40, Rp9, Ankrd54, Mis18a, Ano8, Cpm,
Sp8, Pcdhac2, En1, Nsg2, Cplane2, Stx6, Adora1, Zfp532, Arl3, Zfp423, Ppil2, Gbf1, Calm3, Mpig6b, Cilk1, Mier3, Zfp319, Foxk1, Prkg2, Btbd7, Marveld1, Atp2b2, Zc2hc1c, Itga11, Ufl1,
Prkacb, Klhl29, Rap1gds1, Zbtb42, Nrgn, Junb, Zbtb47, Slc22a23, Lpin2, Golga7, Prkar2a, Cux2, Agap3, Bad, Gon4l, Klrg1, Wfs1, Grin2d, Lcor, Pcdha5, Cdk6, Cacng3, Mrps27, Sik3, Nrxn2,
Ccdc85b, Pcdha9, Srpk1, Ung, Pde10a, Bend3, Lbx1, Enc1, Hipk2, Pcdha11, Cited4, Pitpnm3, Usp10, Lonrf2, Gosr1, Nanos2, Tmbim6, Slc66a1, Slc13a4, Msi1, Scrt1, Nkx2-9, Tmub1, Pcdhac1, Il13,
Camk2n2, Dusp15, Gpn3, Sh3rf3, Clybl, Hoxb4, Fmnl1, Pcdha6, Cabp7, Nxph4, Hic1, Rxra, Anks1b, Hs6st1, Pcdha4, Tlk1, Hk1, LINC01465, Gadd45b, Hoxb8, Tmc8, Vapb, Slc6a9, Eps8l2, Pacsin1,
Zfp202, Six3, Rspo4, Scd1, HIST2H4B, Cbfa2t3, Lipg, Kctd5, Cdyl, Mmp15, ADIRF, Spen, Ppm1b, Tsn, Kcnk2, Phlda2, Pcdha2, Pax7, Dync2li1, Flt1, Col6a2, Dlgap3, Auh, Mafb, Gnb3,
Tmem217, Anxa4, Crtc1, C11ORF80, Zfp112, Rreb1, Gnai2, Csmd2, Pcdha8, Ptprr, Sox21, Bace1, Foxl1, Foxl2, Ski, Uck2, Rnf40, Ssr1, Dhcr7, Scn5a, Dlg1, Lsamp, Atp13a1, Pcdha7, Tead2,
Kif3a, Dpy19l3, Hrct1, Nrarp, Irs2, Brk1, Hmgcl, Anxa11, Slc25a26, Olig1, Nkx2-5, Flrt1, Glis1, Syngr2, Pcdha3
